Organism: Homo sapiens
Source: Harmonizome dataset DISEASES Text-mining Gene-Disease Association Evidence Scores
Set type: disease
Association: gene-disease associations from automated text-mining of biomedical literature
Measurement: association by text-mining

Genes (32):
GOLPH3, MAOA, NPY1R, COMT, UST, NBPF8, RNASE2, RORA, ATG4C, ASPM, LPP, CEACAM8, SLC6A4, FMR1, BPI, NBPF10, IARS1, TACR1, DCXR, FOXP2, IVL, SAA1, PRRC2A, TNFSF13B, BRCA1,
MAOB, CDKN1B, NPY, HRAS, GAD2, BRCA2, PGR

Set: specific phobia
A phobic disorder that is characterized by an unreasonable or irrational fear related to exposure to specific objects or situations. (Human Disease Ontology, DOID_599)
